positive regulation of endocytosis
Homo sapiens, Gene Ontology annotations

Any process that activates or increases the frequency, rate or extent of endocytosis.

Identifier: GO:0045807
Synonyms: up regulation of endocytosis; up-regulation of endocytosis; upregulation of endocytosis
Parent terms: is a regulation of endocytosis; is a positive regulation of transport; is a positive regulation of cellular component organization
Regulates: positively regulates endocytosis
Child terms with annotated genes: positive regulation of receptor-mediated endocytosis (53); positive regulation of pinocytosis (7); positive regulation of phagocytosis (76); positive regulation of synaptic vesicle endocytosis (6); positive regulation of ubiquitin-dependent endocytosis (2); positive regulation of caveolin-mediated endocytosis (4)
Aspect: biological process
Evidence codes: IBA biological aspect of ancestor; IDA direct assay; IEA electronic annotation; IGI genetic interaction; IMP mutant phenotype; ISS sequence or structural similarity

Genes annotated directly (14):
- APOE (apolipoprotein E): involved in, IDA (part of very-low-density lipoprotein particle clearance; part of chylomicron remnant clearance) PMID:7683668; IDA (has input very-low-density lipoprotein particle) PMID:8300609
- CALY (calcyon neuron specific vesicular protein): involved in, IMP PMID:16595675
- CBLL1 (Cbl proto-oncogene like 1): involved in, ISS
- CCL19 (C-C motif chemokine ligand 19): involved in, ISS
- CD151 (CD151 molecule (Raph blood group)): acts upstream of or within, IDA PMID:17716972; IMP PMID:17716972
- CLIP3 (CAP-Gly domain containing linker protein 3): involved in, IMP PMID:11854307
- DAB2 (DAB adaptor protein 2): involved in, IMP (has input ITGB1) PMID:19581412; IMP PMID:21995445; IBA; IEA
- DLL1 (delta like canonical Notch ligand 1): involved in, ISS; IEA
- FLOT1 (flotillin 1): involved in, IMP (has input SLC6A3; happens during protein kinase C signaling; has input SLC1A2) PMID:21399631; IBA; IEA
- GPC3 (glypican 3): involved in, ISS
- LRP1 (LDL receptor related protein 1): involved in, IGI with UniProtKB:P04925 (has input ComplexPortal:CPX-1134) PMID:23386614
- SMPD1 (sphingomyelin phosphodiesterase 1): involved in, IDA PMID:20530211
- SNCA (synuclein alpha): involved in, IDA PMID:18980610
- TFR2 (transferrin receptor 2): involved in, IGI with B2M, UniProtKB:Q07891, HFE (has input HFE) PMID:18353247

Genes annotated directly: involved in, IEA (5):
- CD14 (CD14 molecule)
- BIN1 (bridging integrator 1)
- CD63 (CD63 molecule)
- EEF2K (eukaryotic elongation factor 2 kinase)
- AP2B1 (adaptor related protein complex 2 subunit beta 1)

Further genes annotated to more specific terms (139):
- ABCA13 (ATP binding cassette subfamily A member 13)
- ABCA7 (ATP binding cassette subfamily A member 7)
- AHI1 (Abelson helper integration site 1)
- AHSG (alpha 2-HS glycoprotein)
- ANGPT1 (angiopoietin 1)
- ANKFY1 (ankyrin repeat and FYVE domain containing 1)
- ANO6 (anoctamin 6)
- ANXA2 (annexin A2)
- AP2M1 (adaptor related protein complex 2 subunit mu 1)
- APELA (apelin receptor early endogenous ligand)
- APLN (apelin)
- APLNR (apelin receptor)
- APOA1 (apolipoprotein A1)
- APOA2 (apolipoprotein A2)
- APOA5 (apolipoprotein A5)
- APP (amyloid beta precursor protein)
- APPL1 (adaptor protein, phosphotyrosine interacting with PH domain and leucine zipper 1)
- APPL2 (adaptor protein, phosphotyrosine interacting with PH domain and leucine zipper 2)
- ARAP1 (ArfGAP with RhoGAP domain, ankyrin repeat and PH domain 1)
- ARRB1 (arrestin beta 1)
- ARRB2 (arrestin beta 2)
- ATAD1 (ATPase family AAA domain containing 1)
- AXL (AXL receptor tyrosine kinase)
- AZU1 (azurocidin 1)
- B2M (beta-2-microglobulin)
- BICD1 (BICD cargo adaptor 1)
- BTK (Bruton tyrosine kinase)
- C2 (complement C2)
- C3 (complement C3)
- C4A (complement C4A (Chido/Rodgers blood group))
- C4B (complement C4B (Chido/Rodgers blood group))
- CALR (calreticulin)
- CAMK1D (calcium/calmodulin dependent protein kinase ID)
- CAV3 (caveolin 3)
- CBL (Cbl proto-oncogene)
- CCL2 (C-C motif chemokine ligand 2)
- CCL21 (C-C motif chemokine ligand 21)
- CCR7 (C-C motif chemokine receptor 7)
- CD300LF (CD300 molecule like family member f)
- CD47 (CD47 molecule)
- CD5L (CD5 molecule like)
- CDC42 (cell division cycle 42)
- CFB (complement factor B)
- CFP (complement factor properdin)
- CLEC7A (C-type lectin domain containing 7A)
- CLN3 (CLN3 lysosomal/endosomal transmembrane protein, battenin)
- CLU (clusterin)
- COLEC10 (collectin subfamily member 10)
- COLEC11 (collectin subfamily member 11)
- CYBA (cytochrome b-245 alpha chain)
- DGKD (diacylglycerol kinase delta)
- DOCK2 (dedicator of cytokinesis 2)
- DRD2 (dopamine receptor D2)
- DTNBP1 (dystrobrevin binding protein 1)
- EGF (epidermal growth factor)
- F2RL1 (F2R like trypsin receptor 1)
- FCGR1A (Fc gamma receptor Ia)
- FCGR1BP (Fc gamma receptor Ib, pseudogene)
- FCGR2A (Fc gamma receptor IIa)
- FCGR2B (Fc gamma receptor IIb)
- FCGR2C (Fc gamma receptor IIc (gene/pseudogene))
- FCN1 (ficolin 1)
- FCN2 (ficolin 2)
- FCN3 (ficolin 3)
- FMR1 (fragile X messenger ribonucleoprotein 1)
- FPR2 (formyl peptide receptor 2)
- GAS6 (growth arrest specific 6)
- GATA2 (GATA binding protein 2)
- GREM1 (gremlin 1, DAN family BMP antagonist)
- H1-1 (H1.1 linker histone, cluster member)
- HAMP (hepcidin antimicrobial peptide)
- HFE (homeostatic iron regulator)
- HIP1 (huntingtin interacting protein 1)
- IFNG (interferon gamma)
- IL15 (interleukin 15)
- IL15RA (interleukin 15 receptor subunit alpha)
- IL2RB (interleukin 2 receptor subunit beta)
- IL2RG (interleukin 2 receptor subunit gamma)
- IL4 (interleukin 4)
- INSR (insulin receptor)
- ITGA2 (integrin subunit alpha 2)
- ITSN1 (intersectin 1)
- LDLRAP1 (low density lipoprotein receptor adaptor protein 1)
- LMAN2 (lectin, mannose binding 2)
- LRRK2 (leucine rich repeat kinase 2)
- LYAR (Ly1 antibody reactive)
- MAGI2 (membrane associated guanylate kinase, WW and PDZ domain containing 2)
- MASP1 (MBL associated serine protease 1)
- MASP2 (MBL associated serine protease 2)
- MBL2 (mannose binding lectin 2)
- MERTK (MER proto-oncogene, tyrosine kinase)
- MIR17 (microRNA 17)
- MIR183 (microRNA 183)
- MIR20A (microRNA 20a)
- MYO18A (myosin XVIIIA)
- NCKAP1L (NCK associated protein 1 like)
- NEDD4L (NEDD4 like E3 ubiquitin protein ligase)
- NLGN1 (neuroligin 1)
- NTF3 (neurotrophin 3)
- PCSK9 (proprotein convertase subtilisin/kexin type 9)
- PICK1 (protein interacting with PRKCA 1)
- PLA2G5 (phospholipase A2 group V)
- PLCG2 (phospholipase C gamma 2)
- PPP3CC (protein phosphatase 3 catalytic subunit gamma)
- PPT1 (palmitoyl-protein thioesterase 1)
- PRKACA (protein kinase cAMP-activated catalytic subunit alpha)
- PTPRC (protein tyrosine phosphatase receptor type C)
- PTPRJ (protein tyrosine phosphatase receptor type J)
- PYCARD (PYD and CARD domain containing)
- RAB21 (RAB21, member RAS oncogene family)
- RAB27A (RAB27A, member RAS oncogene family)
- RAB31 (RAB31, member RAS oncogene family)
- RAP1A (RAP1A, member of RAS oncogene family)
- SELE (selectin E)
- SERPINE1 (serpin family E member 1)
- SFRP4 (secreted frizzled related protein 4)
- SFTPD (surfactant protein D)
- SGIP1 (SH3GL interacting endocytic adaptor 1)
- SIRPA (signal regulatory protein alpha)
- SIRPB1 (signal regulatory protein beta 1)
- SIRPG (signal regulatory protein gamma)
- SLC11A1 (solute carrier family 11 member 1)
- SOD1 (superoxide dismutase 1)
- SPACA3 (sperm acrosome associated 3)
- STAP1 (signal transducing adaptor family member 1)
- STAT3 (signal transducer and activator of transcription 3)
- SYK (spleen associated tyrosine kinase)
- TBC1D5 (TBC1 domain family member 5)
- TF (transferrin)
- TOR1A (torsin family 1 member A)
- TREM2 (triggering receptor expressed on myeloid cells 2)
- TSG101 (tumor susceptibility 101)
- TUB (TUB bipartite transcription factor)
- TULP1 (TUB like protein 1)
- VEGFA (vascular endothelial growth factor A)
- VPS28 (VPS28 subunit of ESCRT-I)
- VTN (vitronectin)
- WASL (WASP like actin nucleation promoting factor)
- WNT3A (Wnt family member 3A)
